microRNA set: regulation of stress granule assembly (GO:0062028)
Species: Mus musculus
Database: miEAA, GO Annotations indirect mature

microRNAs (10):
- mmu-miR-451a
- mmu-miR-291b-3p
- mmu-miR-144-3p
- mmu-miR-350-3p
- mmu-miR-335-3p
- mmu-miR-335-5p
- mmu-miR-669f-3p
- mmu-miR-101b-3p
- mmu-miR-875-5p
- mmu-miR-340-5p
